microRNA set: negative regulation of cardiac muscle cell proliferation
Species: Homo sapiens
Database: miEAA, miRPathDB GO Biological process mature

microRNAs (16):
hsa-miR-130b-3p, hsa-miR-449a, hsa-miR-21-5p, hsa-miR-200c-3p, hsa-miR-205-5p, hsa-miR-181c-5p, hsa-miR-196b-5p, hsa-miR-200a-3p, hsa-miR-130a-3p, hsa-miR-204-5p, hsa-miR-152-3p, hsa-miR-19a-3p, hsa-miR-34c-5p, hsa-miR-301b-3p, hsa-miR-34a-5p, hsa-miR-7159-5p
